# phosphopantothenoylcysteine decarboxylase complex

Organism: Arabidopsis thaliana
Source: Gene Ontology annotations
Aspect: cellular component
Evidence codes: IBA biological aspect of ancestor; IPI physical interaction

A protein complex that catalyzes decarboxylation of 4'-phosphopantothenoylcysteine to yield 4'-phosphopantetheine; this is the third step in the biosynthesis of Coenzyme A. The complex is homotrimeric in many eukaryotes, but is a heterotrimer in Saccharomyces.

Genes annotated directly (2):
- HAL3A (HAL3-like protein A): part of, IPI PMID:10986463; IBA
- ATHAL3B (Flavoprotein): part of, IBA

Identifier: GO:0071513
Parent terms: is a catalytic complex; part of cytoplasm
